GO term: lactoylglutathione lyase activity
Species: Xenopus laevis
Database: Gene Ontology annotations
Description: Catalysis of the reaction: (R)-S-lactoylglutathione = glutathione + methylglyoxal.
Identifier: GO:0004462
Parent terms: is a carbon-sulfur lyase activity
Aspect: molecular function
Evidence codes: IEA electronic annotation

Genes annotated directly (2):
- glo1.L (glyoxalase 1 L homeolog): enables, IEA
- glo1.S (glyoxalase 1 S homeolog): enables, IEA
